# positive regulation of miRNA metabolic process

Organism: Arabidopsis thaliana
Source: Gene Ontology annotations
Aspect: biological process
Evidence codes: IEA electronic annotation; IMP mutant phenotype

Any process that activates or increases the frequency, rate or extent of miRNA metabolic process.

Genes annotated directly (3):
- AT3G11770 (Polynucleotidyl transferase, ribonuclease H-like superfamily protein): acts upstream of or within, IMP PMID:28463111 | involved in, IEA
- AT5G06450 (Polynucleotidyl transferase, ribonuclease H-like superfamily protein): acts upstream of or within, IMP PMID:28463111 | involved in, IEA
- AT5G48350 (Polynucleotidyl transferase, ribonuclease H-like superfamily protein): involved in, IEA

Further genes annotated to more specific terms (5):
- miPEP164a
- miPEP160b
- AT5G64730 (Transducin/WD40 repeat-like superfamily protein)
- miPEP165a
- miPEP319a

Identifier: GO:2000630
Synonyms: positive regulation of microRNA metabolic process
Parent terms: is a positive regulation of RNA metabolic process; is a regulation of miRNA metabolic process
Regulates: positively regulates miRNA metabolic process
Child terms with annotated genes: positive regulation of miRNA transcription (5)
